E2F5 (E2F transcription factor 5)
Homo sapiens, ChEA3 tissue library, adipose

Content: genes co-expressed with the factor in samples of this tissue

Co-expressed genes (300):
ZNF200, ZMYND10, TPH1, ADD2, XKR4, CATIP, TAT, COL19A1, ZNF483, B3GALT1, NR6A1, BCORP1, BEND2, PABPC1L2A, FAM74A4, RBM22P2, MTCO3P11, PLD5, ATP2C2, STPG2, POU2F3, CA14, TNIP3, CTD-2017C7.3, RP11-47F1.1,
CRB1, RBFOX3, ZNF492, ZNF285, RP1-296G17.3, RP11-680E19.1, UBTFL11, CFAP107, RIT1, OTUD4P1, RP11-72K17.1, RP1-34L19.1, FBXO24, RP11-484L7.1, C10orf67, GJA1P1, RGS9, AC012454.4, BRD7P1, KB-1980E6.2, AC005752.10, STAG2, LRRC19, RP1-179N16.3, RPS7P1,
OR7E126P, CACNB2, ARHGAP44, RP11-451G4.2, TNFSF15, LIN52, RP11-548H18.2, KRT18P5, ATP8A2, RP11-179A10.2, NUCLEOLINP1, MIP, ABC7-42418200C9.1, RP4-673D20.6, PAPOLG, EPHX4, RP11-44F14.1, NLGN3, KCTD9P1, HDAC1P2, MDGA2, RP5-928E24.4, NIFKP4, SLC35G3, NEUROD1,
EEF1A1P31, RSKR, SLC13A1, AOC1, NOL4, SLC18A1, MKRN9P, FTH1P11, OR7E21P, HNF4A, AC138517.6, AC009948.7, AICDA, OR7E55P, STK33P1, AC008686.1, RP11-567O18.1, RPL6P2, MKI67P1, MEIOSIN, AC074141.3, HTATSF1P1, PHF5AP1, TNRC18P3, RP11-15G8.1,
KRTAP5-4, PRAMEF17, THRAP3P1, RP11-525E9.1, RP11-375N9.2, ZNF546, PSMC1P10, RP3-347M6.2, MTRF1LP2, RP11-349G13.3, AP000357.4, OR7E148P, SEC63P2, RPL7P21, LRRC49, NFE2L3P1, UBE2V1P9, CCNL2P1, TBC1D3JP, TMEM239, LINC00431, CH507-42P11.1, DNAJC19P1, HMGN1P30, OR4F6,
RP11-109N23.5, ARHGEF26, CBX1P2, PTGES3P3, ABC13-47656900H15.1, RP11-159K7.1, RP11-694O4.1, RP3-455H14.1, YBX2P1, LCA5L, RP11-820K3.2, RP11-603J24.7, AKNAD1, CENPUP2, RPL7P10, IL1RAPL1, AANAT, CACNA1E, SMIM18, Z69890.1, AC083899.1, RPS13P2, AC140076.1, FTOP1, CYP51A1P2,
SERBP1P5, RP11-356C4.6, NRBF2P5, TUBBP2, LPAR3, PEAK3, CCNB3P1, WI2-89927D4.1, CTB-60B18.10, RPS4XP13, WBP2NL, AC002429.5, TAS2R3, TATDN2P3, ZNF625, HMGN2P3, PCDH15, RBMXP4, AGBL2, STXBP4, GBA3, DSTNP1, EEF1A1P33, CNOT2, RP11-234A1.1,
RP11-423E7.1, TAGLN2P1, PSMC1P2, RP11-542C16.2, KIN, RP11-101E3.5, DYNLT2, UNC93B3, AP004289.2, USP27X, MYH7B, DLGAP1, NDE1, GCNT3, TSLIG1, TPI1P1, RP11-571F15.3, CTD-2521M24.13, HACE1, BTNL8, LRP2BP, RPL32P3, ZNF273, PRKCZ, SUCLG2P4,
NKX3-1, SLC36A2, ZNF2, MS4A2, SUGT1P1, ATP1A4, ENO4, RP11-147I3.1, TUBBP1, TMEM121B, RP11-270M14.1, CTD-2370N5.3, TPT1P4, FOXP2, GLMN, RBM41, MSX1, OPRK1, PPIE, DAW1, SH3TC2, BIRC7, CCDC157, PTGES3P1, TMEM266,
ICA1L, EEF1A1P25, TRMT9B, GP1BA, FANCD2, AGAP14P, TTC39C, SYCP3, ZC3H8, RBBP5, CCR4, HSP90AB7P, PRKAA2, MGA, EMC3-AS1, PCSK2, AC004076.9, LTB4R, GDAP1L1, CD3G, FMR1, MARVELD2, ALG1L1P, TP53TG3D, ZNF333,
TTC39B, MIR9-1HG, WIPF3, KCNJ15, SLX4IP, RAD54L2, GPR83, DPP6, KCNMB1, PIGR, ATP6V0A2, LRRC2, KCTD4, SULT1A1, SLC52A1, ZNF891, PPIAL4G, FAM186B, GPM6A, ZNF791, ZNF583, DDX11L9, FAM78B, VDAC1P8, ARGFXP1,
MTRNR2L7, VPS50, POLR1C, STK31, CYP2G1P, CLC, CD160, ATP2B2, PRKN, SAMD12, TTC22, CTDSPL2, EFR3B, CCR6, DR1, RP5-1041C10.3, ACVR2B, MIA2, CDKL1, ZNF321P, FGF12, ASB14, PSTPIP2, ZNF786, MIX23
